# Tracheal agenesis

Organism: Homo sapiens
Source: Enrichr library Rare Diseases AutoRIF Gene Lists
Set type: genes associated with a disease
Resource: https://amp.pharm.mssm.edu/geneshot/

Genes (16):
- BMPR1B (bone morphogenetic protein receptor type 1B)
- HP (haptoglobin)
- FOXG1 (forkhead box G1)
- NKX2-1 (NK2 homeobox 1)
- F7 (coagulation factor VII)
- FAU (FAU ubiquitin like and ribosomal protein S30 fusion)
- BCR (BCR activator of RhoGEF and GTPase)
- TEF (TEF transcription factor, PAR bZIP family member)
- FGF2 (fibroblast growth factor 2)
- KY (kyphoscoliosis peptidase)
- SRI (sorcin)
- BMP4 (bone morphogenetic protein 4)
- CTNNB1 (catenin beta 1)
- POLE (DNA polymerase epsilon, catalytic subunit)
- SOX2 (SRY-box transcription factor 2)
- BMPR1A (bone morphogenetic protein receptor type 1A)
